# cellular response to corticotropin-releasing hormone stimulus

Organism: Bos taurus
Source: Gene Ontology annotations
Aspect: biological process
Evidence codes: IBA biological aspect of ancestor; IEA electronic annotation; ISS sequence or structural similarity

Any process that results in a change in state or activity of a cell (in terms of movement, secretion, enzyme production, gene expression, etc.) as a result of a corticotropin-releasing hormone stimulus. Corticotropin-releasing hormone is a peptide hormone involved in the stress response.

Genes annotated directly (4):
- CRHR1 (corticotropin releasing hormone receptor 1): involved in, IEA
- NR4A1 (nuclear receptor subfamily 4 group A member 1): involved in, ISS; IBA
- NR4A2 (nuclear receptor subfamily 4 group A member 2): involved in, ISS; IBA
- NR4A3 (nuclear receptor subfamily 4 group A member 3): involved in, IBA; IEA

Identifier: GO:0071376
Synonyms: cellular response to corticoliberin stimulus; cellular response to corticotropin-releasing factor stimulus; cellular response to CRF stimulus; cellular response to CRH stimulus
Parent terms: is a response to corticotropin-releasing hormone; is a cellular response to peptide hormone stimulus
